Transcription factor: SMAD4 (SMAD family member 4)
Species: Homo sapiens
Database: ChEA3, GTEx co-expression library
Content: the 300 genes whose expression follows the factor's most closely across GTEx samples

Co-expressed genes (300):
CAPN7, GTF2IRD2B, ATP6V1F, PPP6R3, VEZF1, ZBTB8A, GTF2IRD2, ZKSCAN8, LSM14A, EPC1, PRP4K, ZNF354C, RERE, PCMTD1, ZNF343, LATS1, ZFX, TSTD2, SHPRH, PHC3, DCAF8, MTR, SETBP1, NEK9, RYK,
KLF16, EIPR1, ZNF354B, NFIC, AFF1, ERCC6L2, PHF2, KATNB1, N4BP2L2, OTUB1, PHIP, SENP6, FOXJ2, MAP4K3, DDA1, ARPC5L, CREBZF, ATP6V0C, RAB4B, CREBBP, ZNF507, VPS54, TTC21B, CALCOCO1, NACC1,
FHIP2A, PBRM1, HIPK3, BMPR1A, KIF21B, DESI1, KANSL3, CDK5, TAF1, FIBP, CASP8AP2, KLF9, BTBD7, DENND6A, ZC3H7A, ZNF502, SOS1, THUMPD1, ARHGAP6, ZNF280D, MRPL28, SMAD5, DVL3, MITF, SUN1,
ANO6, KRIT1, EPC2, ZNF639, FNBP4, RPRD2, ARNT, ASH1L, ANKRA2, STK32C, STAG1, CCM2, KAT6B, SEC24B, MED13L, RNPC3, UBE2Q2P1, EML2, FOXJ3, ZXDA, PRR7, SENP7, NSMCE4A, SIX5, PITPNM1,
ZNF791, DDX46, AP1S1, SNX13, SMARCE1, UBR1, KDM3B, IPO8, CHD9, PHF3, ZBED5, MYSM1, BEND7, CTDSP2, IMMP2L, TOR1AIP1, BCLAF1, FNDC10, RPS6KB1, PPIG, NIPBL, KANK2, SVIL, UHRF2, SMC5,
DYRK1A, LUC7L2, SON, COX6A1, AP2S1, CNBP, ATXN7L3, SETD2, CSDE1, U2SURP, DNAJC5, KCNAB2, HECTD2, FBXL19, SYNPO2, SCMH1, JMY, CCDC50, EMSY, TXNL4A, MAML1, DDX41, PPP2R2C, HELZ, TEAD1,
TRIP11, BRD3, ATRX, LRP6, ARID1B, NUP54, NPHP3, CINP, RAB11FIP4, NUB1, MATK, ICE1, PLEKHB2, ZBTB26, ZNF347, MAST3, ANGPTL1, AMOTL1, ZNF558, TRPM2, PTAR1, SETD1B, MAP3K20, ARF3, RIF1,
NICOL1, VCL, DYNLL1, MLXIP, EIF4B, DEK, AKAP8, CFL1, NR2C1, FZD7, PUM1, INO80D, MAPK3, PRIMPOL, ACOT7, TCF7L1, LRCH3, ZNF12, ZNF197, KLHDC2, HMOX2, SREK1, SCAF8, PM20D2, KLHDC1,
ATF7, WNT7A, KANSL1L, MIEN1, SAPCD2, ZNF644, WDR70, ADAMTS9-AS2, RBPMS, INO80, FCHO1, PAXBP1, WWTR1, PDE6D, ATP6V1B2, SLC2A6, PPP1R9B, SRSF11, VPS9D1, PRXL2B, LSM4, ZNF322, RELL2, FOXN3, TTC23,
MCM3AP, THRAP3, MTX3, MED23, THOC2, CDKN2D, ADORA1, PIN1, ARHGAP10, MAMDC2, ZNF496, PPP2R2B, FOXO3, USP19, HCN2, LINC00667, SIRT1, MEF2D, TOB2, SETD7, ZC3H6, ANKRD10, RBMX, VPS13C, KLHL20,
DHX29, MLH3, NUP160, SMIM29, GABPA, KIAA0930, BASP1, ABR, YIF1B, DTWD1, SH3BP5-AS1, SNX10, ELFN2, ZNF527, ANTXR2, TRMT13, USP34, ZNF662, TTC28, NAA38, LIMK1, RNF208, DMD, RNF187, BTBD9,
PDZD11, SRRM1, DORIP1, CFAP20, H2AX, PALLD, OMG, GFOD3P, RCOR3, TNRC18, AKAP9, UACA, LAGE3, RBL2, NRG3, ANAPC16, PYGO1, PPP1R12A, AFF4, EVC2, LASP1NB, TMEM109, TAB2, GATAD1, ZNF491
